# INTELLECTUAL DEVELOPMENTAL DISORDER

Organism: Homo sapiens
Source: Enrichr library ClinVar 2025
Set type: genes associated with a disease
Resource: https://www.ncbi.nlm.nih.gov/clinvar/

Genes (63):
ABCA2, ACADVL, ACTL6B, ALG14, ALKBH8, AP2M1, ATP2B1, BCL11B, BRD1, CAMK2G, CCNK, CDK8, CEP104, CHD8, CNOT2, CNOT3, DDX6, EIF3F, FBXO11, GLRA2, GRIA1, IQSEC1, KDM4B, KMT2B, LARGE2,
LLGL1, MED13, METTL5, MSH6, MTSS2, NEMF, NKAP, NR4A2, NUDT2, OTUD6B, PDE2A, PDZD8, PHF21A, PIDD1, PKN1, PPM1D, PUS7, RFX7, RORA, SETD1B, SETD2, SLC25A23, SLC45A1, SLC9A7, SLITRK2,
SOX11, SRRM2, TANC2, TBR1, TFE3, TMEM94, TNPO2, TRIO, TRMU, WDR11, ZBTB11, ZFX, ZNF292
